TMPRSS11B
Homo sapiens, Enrichr library BioPlex 2017

Set type: proteins that physically interact with the named protein or belong to its complex
Resource: http://bioplex.hms.harvard.edu/

Genes (53):
- ABHD17B (abhydrolase domain containing 17B, depalmitoylase)
- ADAMTS2 (ADAM metallopeptidase with thrombospondin type 1 motif 2)
- ADGRL1 (adhesion G protein-coupled receptor L1)
- ADGRL2 (adhesion G protein-coupled receptor L2)
- B4GALT1 (beta-1,4-galactosyltransferase 1)
- BACE2 (beta-secretase 2)
- C6orf120 (chromosome 6 open reading frame 120)
- CANX (calnexin)
- CD151 (CD151 molecule (Raph blood group))
- CD59 (CD59 molecule (CD59 blood group))
- CNTNAP3B (contactin associated protein family member 3B)
- DCBLD2 (discoidin, CUB and LCCL domain containing 2)
- DHFR2 (dihydrofolate reductase 2)
- DIPK1A (divergent protein kinase domain 1A)
- EDEM2 (ER degradation enhancing alpha-mannosidase like protein 2)
- EPHA7 (EPH receptor A7)
- FAM241B (family with sequence similarity 241 member B)
- FBXO2 (F-box protein 2)
- FZD2 (frizzled class receptor 2)
- GALNT11 (polypeptide N-acetylgalactosaminyltransferase 11)
- GALNT12 (polypeptide N-acetylgalactosaminyltransferase 12)
- GAS6 (growth arrest specific 6)
- GLRB (glycine receptor beta)
- HLA-A (major histocompatibility complex, class I, A)
- HLA-B (major histocompatibility complex, class I, B)
- ITGA6 (integrin subunit alpha 6)
- ITGA7 (integrin subunit alpha 7)
- ITPRIP (inositol 1,4,5-trisphosphate receptor interacting protein)
- LRFN3 (leucine rich repeat and fibronectin type III domain containing 3)
- MIA2 (MIA SH3 domain ER export factor 2)
- MPZL1 (myelin protein zero like 1)
- MR1 (major histocompatibility complex, class I-related)
- MSMO1 (methylsterol monooxygenase 1)
- NPC2 (NPC intracellular cholesterol transporter 2)
- NRP1 (neuropilin 1)
- PGAP6 (post-GPI attachment to proteins 6)
- POMGNT1 (protein O-linked mannose N-acetylglucosaminyltransferase 1 (beta 1,2-))
- PTPRK (protein tyrosine phosphatase receptor type K)
- RNF167 (ring finger protein 167)
- SCARB1 (scavenger receptor class B member 1)
- SEMA4F (ssemaphorin 4F)
- SLC16A10 (solute carrier family 16 member 10)
- SLC31A1 (solute carrier family 31 member 1)
- SLC38A7 (solute carrier family 38 member 7)
- SLC39A3 (solute carrier family 39 member 3)
- SLC7A2 (solute carrier family 7 member 2)
- ST3GAL2 (ST3 beta-galactoside alpha-2,3-sialyltransferase 2)
- TM9SF2 (transmembrane 9 superfamily member 2)
- TMEM67 (transmembrane protein 67)
- TRAPPC2 (trafficking protein particle complex subunit 2)
- TXNDC15 (thioredoxin domain containing 15)
- VKORC1 (vitamin K epoxide reductase complex subunit 1)
- ZFPL1 (zinc finger protein like 1)
